increased circulating HDL cholesterol level
Rattus norvegicus, Rat Genome Database, Mammalian Phenotype annotations

higher amount in the blood of the small lipoprotein:cholesterol complex that transports cholesterol out of the arteries and to the liver for reprocessing or excretion

Identifier: MP:0001556
Synonyms: elevated circulating HDL cholesterol level
Parent terms: is a abnormal circulating HDL cholesterol level; is a increased circulating cholesterol level

Genes whose perturbation gives this phenotype (2):
- Lep (leptin): PMID:22948215
- Lepr (leptin receptor): PMID:26537785
